Organism: Homo sapiens
Source: Harmonizome dataset GeneRIF Biological Term Annotations
Set type: biological term
Association: gene-biological term associations from literature-supported statements describing functions of genes
Measurement: association by literature curation

Genes (17):
SP1, MEN1, CASP8, CDKN1B, CDKN2C, IKZF1, GNL3, RET, LAMTOR1, FAS, MYCN, E2F1, ANGPT1, HULC, EEF1E1, BAX, CDKN2B

Set: p18
